factor XI deficiency
Homo sapiens, DISEASES (Jensen lab), knowledge channel; confidence from 1 to 5

A hemophilia that is characterized by deficiency of factor XI clotting factor and mild prolonged bleeding, especially of mucosal sites following trauma, and has material basis in homozygous, compound heterozygous, or heterozygous mutation of the coagulation factor XI gene of chromosome 4q35.2.

Identifier: DOID:2229
Synonyms: congenital factor XI deficiency; F11 deficiency; F11-RELATED CONDITION; factor XI deficiencies; hemophilia C; hereditary factor XI deficiency disease
Parent terms: is a autosomal genetic disease; is a hemophilia; is a hemorrhagic disease; is a Inherited Blood Coagulation Disease; is a Coagulation Protein Disorders

Genes annotated directly (1):
- F11 (coagulation factor XI): confidence 5, MedlinePlus
